Organism: Homo sapiens
Source: GTRD 20.06 (part 4 of 5)
Method: at least one ChIP-seq meta-cluster of the factor in the promoter, -1000 to +100 bp from the transcription start site

Bound genes, continued:
MIF, MIF4GD, MIF4GD-DT, MIGA1, MIGA2, MIIP, MILIP, MIMS1, MIMS2, MINCR, MINDY1, MINDY2, MINDY2-DT, MINDY3, MINK1, MINPP1, MIOS, MIPEP, MIPEPP3, MIR100HG, MIR1205, MIR1289-1, MIR1302-3, MIR130AHG, MIR132,
MIR142HG, MIR150, MIR153-1, MIR1538, MIR17HG, MIR181A2HG, MIR182, MIR185, MIR191, MIR1915, MIR1915HG, MIR193BHG, MIR194-1, MIR194-2HG, MIR1976, MIR200CHG, MIR203A, MIR210, MIR210HG, MIR2113HG, MIR22HG, MIR23A, MIR27A, MIR301B, MIR302D,
MIR3065, MIR3116-2, MIR3124, MIR3142HG, MIR3153, MIR3178, MIR3180-4, MIR3180-5, MIR3181, MIR3187, MIR3188, MIR3189, MIR3190, MIR3196, MIR3202-2, MIR320A, MIR33A, MIR346, MIR3613, MIR3621, MIR3646, MIR3649, MIR3659HG, MIR3663, MIR3667HG,
MIR367, MIR3678, MIR3681HG, MIR375, MIR378D2HG, MIR3912, MIR3913-1, MIR3928, MIR3936HG, MIR4252, MIR4279, MIR4285, MIR4289, MIR4309, MIR4311, MIR4314, MIR4425, MIR4435-2HG, MIR4437, MIR4449, MIR4453HG, MIR4458HG, MIR4470, MIR4479, MIR4482,
MIR4488, MIR4492, MIR449C, MIR4503, MIR4505, MIR4512, MIR4513, MIR4515, MIR4520-2, MIR4521, MIR4522, MIR4530, MIR4638, MIR4648, MIR4659B, MIR4665, MIR4669, MIR4674, MIR4690, MIR4706, MIR4710, MIR4726, MIR4727, MIR4734, MIR4736,
MIR4739, MIR4754, MIR4757, MIR4999, MIR5087, MIR5091, MIR5093, MIR5188, MIR548AL, MIR548AU, MIR548AW, MIR551A, MIR5588, MIR5684, MIR5695, MIR5696, MIR5699, MIR5700, MIR5708, MIR575, MIR584, MIR587, MIR6068, MIR607, MIR6089,
MIR6744, MIR6753, MIR6762, MIR6775, MIR6781, MIR6782, MIR6790, MIR6793, MIR6819, MIR6853, MIR6871, MIR7153, MIR7155, MIR759, MIR760, MIR762HG, MIR7849, MIR8059, MIR877, MIR9-1HG, MIR933, MIRLET7D, MIRLET7I, MIRLET7IHG, MIS12,
MIS18A, MIS18BP1, MISFA, MISO1, MISP, MISP3, MITD1, MITF, MIX23, MIXL1, MKKS, MKLN1, MKLN1-AS, MKNK1, MKNK2, MKRN1, MKRN2, MKRN3, MLC1, MLEC, MLF1, MLF1-DT, MLF2, MLH1, MLLT1,
MLLT10, MLLT11, MLLT3, MLLT6, MLST8, MLX, MLXIP, MMAB, MMACHC, MMADHC, MMADHC-DT, MMD, MMEL1, MMGT1, MMP11, MMP15, MMP2, MMP24OS, MMP25, MMP28, MMRN2, MMS19, MMS22L, MMUT, MNAT1,
MNDA, MNMIP1, MNS1, MNT, MNX1, MOB1B, MOB2, MOB3A, MOB3C, MOB4, MOCOS, MOCS1, MOGAT2, MOGAT3, MOGS, MOK, MON1B, MON2, MORC2, MORC3, MORC4, MORF4L1, MORF4L2, MORN1, MORN3,
MORN4, MORN5, MOSPD1, MOSPD2, MOSPD3, MOV10, MOV10L1, MPC1, MPC2, MPDU1, MPDU1-AS1, MPDZ, MPG, MPHOSPH10, MPHOSPH6, MPHOSPH8, MPHOSPH9, MPLKIP, MPND, MPP1, MPP2, MPP3, MPPE1, MPRIP, MPST,
MPV17, MPV17L2, MPZL2, MRE11, MRFAP1L2, MRGBP, MRGPRG-AS1, MRI1, MRM1, MRM2, MRM3, MRNIP, MRNIP-DT, MROH1, MROH6, MROH8, MRPL1, MRPL10, MRPL11, MRPL12, MRPL13, MRPL15, MRPL16, MRPL18, MRPL19,
MRPL2, MRPL20, MRPL20-AS1, MRPL21, MRPL24, MRPL27, MRPL28, MRPL3, MRPL30, MRPL32, MRPL33, MRPL34, MRPL36, MRPL38, MRPL39, MRPL4, MRPL40, MRPL41, MRPL44, MRPL45, MRPL46, MRPL48, MRPL49, MRPL51, MRPL52,
MRPL53, MRPL54, MRPL55, MRPL57, MRPL58, MRPS11, MRPS14, MRPS15, MRPS16, MRPS17, MRPS18B, MRPS18C, MRPS2, MRPS21, MRPS22, MRPS23, MRPS24, MRPS26, MRPS27, MRPS28, MRPS31, MRPS31P5, MRPS33, MRPS34, MRPS35,
MRPS5, MRPS7, MRPS9, MRTFA, MS4A4E, MS4A6A, MSANTD2, MSANTD2-AS1, MSANTD3, MSANTD4, MSC, MSC-AS1, MSH2, MSH3, MSH5, MSH5-SAPCD1, MSH6, MSI1, MSI2, MSL1, MSL2, MSL3, MSLN, MSLNL, MSMO1,
MSRB1, MSRB2, MST1, MST1R, MSTO1, MT-CO2, MT-ND3, MT-ND4, MT-ND4L, MT-ND5, MT-ND6, MT-TA, MT-TC, MT-TD, MT-TE, MT-TG, MT-TH, MT-TL2, MT-TN, MT-TR, MT-TS2, MT-TT, MT-TY, MT1F, MT1X,
MT2A, MTA2, MTA3, MTAP, MTARC1, MTARC2, MTBP, MTCH1, MTCH2, MTCL1, MTCL2, MTCO3P12, MTCO3P2, MTCP1, MTDH, MTERF1, MTERF2, MTERF3, MTERF4, MTF1, MTF2, MTFR1L, MTFR2, MTG1, MTG2,
MTHFD1, MTHFD1L, MTHFD2, MTHFD2L, MTHFR, MTHFS, MTHFSD, MTIF2, MTIF3, MTLN, MTMR10, MTMR12, MTMR14, MTMR2, MTMR3, MTMR4, MTMR7, MTMR9, MTMR9LP, MTNAP1, MTND5P11, MTND5P33, MTND6P4, MTO1, MTOR,
MTPN, MTR, MTRES1, MTRES1P1, MTREX, MTRF1, MTRF1L, MTRFR, MTRR, MTSS2, MTTP, MTURN, MTUS1, MTUS1-DT, MTUS2, MTX1, MTX2, MUC1, MUC12-AS1, MUC3A, MUC4, MUCL3, MUL1, MUS81, MUTYH,
MVB12A, MVD, MVK, MVP, MX1, MXD3, MXI1, MXRA7, MXRA8, MYADM, MYB, MYBBP1A, MYBL1, MYBL2, MYBPC2, MYC, MYCBP, MYCBP2, MYCBP2-AS1, MYCBPAP, MYCL, MYD88, MYDGF, MYEOV, MYG1,
MYH10, MYH11, MYH14, MYH15, MYH9, MYH9-DT, MYL11, MYL12-AS1, MYL12A, MYL12B, MYL4, MYL5, MYL6, MYL6B, MYL6B-AS1, MYLIP, MYMX, MYNN, MYO10, MYO15A, MYO15B, MYO18A, MYO19, MYO1B, MYO1C,
MYO1D, MYO1F, MYO3A, MYO3B-AS1, MYO5B, MYO5C, MYO9A, MYO9B, MYOCD, MYOM1, MYOM3, MYORG, MYPOP, MYRF, MYZAP, MZF1, MZT1, MZT2A, MZT2B, N4BP1, N4BP2, N4BP2L1, N4BP3, NAA16, NAA20,
NAA30, NAA35, NAA38, NAA40, NAA50, NAA50P2, NAA60, NAA80, NAALAD2, NAB1, NAB2, NABP1, NABP2, NACA, NACAD, NACC1, NADK, NADSYN1, NAE1, NAF1, NAGA, NAGK, NAGLU, NAGPA, NAGS,
NAIF1, NAMPT, NAMPT-AS1, NANOS1, NANOS3, NANS, NAP1L1, NAP1L4, NAP1L5, NAPA, NAPB, NAPEPLD, NAPG, NAPRT, NARF, NARF-AS2, NARS1, NARS2, NASP, NAT14, NAT9, NAV2, NBDY, NBEA, NBEAL1,
NBEAL2, NBN, NBPF1, NBPF11, NBPF12, NBPF15, NBPF19, NBPF25P, NBPF26, NBPF9, NBR1, NCAM1, NCAM1-AS2, NCAM2, NCAPD2, NCAPD3, NCAPG, NCAPG2, NCAPH2, NCBP1, NCBP2L, NCBP3, NCDN, NCEH1, NCK1,
NCK1-DT, NCK2, NCKAP5-AS2, NCLN, NCOA1, NCOA2, NCOA3, NCOA4, NCOA5, NCOA6, NCOR1, NCOR2, NCR3LG1, NCSTN, NDC1, NDC80, NDE1, NDEL1, NDFIP1, NDFIP2, NDFIP2-AS1, NDOR1, NDP-AS1, NDRG1, NDRG2,
NDRG3, NDST1, NDST2, NDST3, NDUFA10, NDUFA11, NDUFA12, NDUFA13, NDUFA2, NDUFA5, NDUFA6, NDUFA6-DT, NDUFA7, NDUFA8, NDUFA9, NDUFAB1, NDUFAF1, NDUFAF3, NDUFAF4, NDUFAF5, NDUFAF6, NDUFAF8, NDUFB1, NDUFB10, NDUFB11,
NDUFB2, NDUFB2-AS1, NDUFB3, NDUFB4, NDUFB6, NDUFB7, NDUFB8, NDUFB9, NDUFC1, NDUFC2, NDUFC2-KCTD14, NDUFS1, NDUFS2, NDUFS3, NDUFS4, NDUFS7, NDUFS8, NDUFV1, NDUFV1-DT, NDUFV2, NDUFV2-AS1, NDUFV3, NEAT1, NEBL, NECAB2,
NECAB3, NECAP1, NECAP2, NECTIN3, NECTIN4, NEDD1, NEDD4L, NEDD8, NEDD8-MDP1, NEDD9, NEFH, NEGR1, NEIL1, NEIL2, NEIL3, NEK1, NEK10, NEK11, NEK2, NEK3, NEK5, NEK7, NEK8, NELFA, NELFB,
NELFCD, NELFE, NEMP1, NEMP2, NEMP2-DT, NENF, NEO1, NEPRO-AS1, NES, NET1, NEU3, NEURL1, NEURL1B, NEURL2, NEURL4, NEUROD2, NEUROG1, NFAT5, NFATC1, NFATC2, NFATC2IP, NFATC4, NFE2, NFE2L1, NFE2L1-DT,
NFE2L2, NFE2L3, NFIB, NFIC, NFIL3, NFIX, NFKB1, NFKB2, NFKBIA, NFKBIB, NFKBID, NFKBIL1, NFKBIZ, NFRKB, NFS1, NFX1, NFXL1, NFYA, NFYB, NFYC, NGFR, NGLY1, NGRN, NHEJ1, NHERF1,
NHLRC1, NHLRC3, NHLRC4, NHP2, NHSL1, NHSL3, NIBAN1, NIBAN2, NIBAN3, NICN1, NICOL1, NID1, NID2, NIF3L1, NIFK, NIM1K, NINJ1, NINJ2, NINJ2-AS1, NINL, NIP7, NIPA1, NIPA2, NIPAL1, NIPAL4,
NIPBL, NIPSNAP1, NIPSNAP2, NIPSNAP3A, NIT1, NIT2, NKAIN1, NKAIN2, NKAIN4, NKAP, NKAPD1, NKAPP1, NKD1, NKD2, NKG7, NKIRAS1, NKIRAS2, NKTR, NKX2-1, NKX2-8, NLE1, NLGN1, NLGN2, NLN, NLRC5,
NLRP1, NLRP12, NLRX1, NMD3, NME1, NME1-NME2, NME2, NME3, NME6, NME7, NMNAT1, NMRAL1, NMRAL2P, NMRK1, NMRK2, NMT1, NMT2, NNT, NOAZFP, NOC2L, NOC3L, NOC4L, NOCT, NOD1, NOD2,
NOL11, NOL12, NOL3, NOL4, NOL4L, NOL6, NOL7, NOL8, NOL9, NOLC1, NOM1, NOP10, NOP14, NOP16, NOP2, NOP53, NOP56, NOP9, NOPCHAP1, NORAD, NOS3, NOSIP, NOTCH1, NOTCH2, NOTCH2NLA,
NOTCH3, NOTUM, NOVA2, NOX5, NOXA1, NPAS1, NPAT, NPC1, NPC2, NPDC1, NPEPPS, NPEPPSP1, NPHP1, NPHP3, NPHP3-ACAD11, NPHS1, NPIPB2, NPL, NPLOC4, NPM1, NPM3, NPPC, NPR1, NPRL2, NPRL3,
NPTN, NPTN-IT1, NPTX1, NPTX2, NPTXR, NPW, NQO1, NQO1-DT, NQO2, NQO2-AS1, NR1D1, NR1D2, NR1H2, NR1H3, NR2C1, NR2C2, NR2C2AP, NR2E1, NR2F1, NR2F1-AS1, NR2F6, NR3C1, NR3C2, NR4A1, NR4A2,
NR4A3, NR6A1, NRARP, NRAS, NRAV, NRBF2, NRBP1, NRBP2, NRCAM, NRDC, NRDE2, NREP, NRF1, NRG1, NRG2, NRIP1, NRL, NRM, NRN1L, NRP1, NRP2, NRROS, NRSN2, NRSN2-AS1, NRXN2,
NRXN3, NSA2, NSD2, NSD3, NSFL1C, NSG1, NSL1, NSMAF, NSMCE1, NSMCE1-DT, NSMCE2, NSMCE3, NSMCE4A, NSMF, NSRP1, NSUN2, NSUN3, NSUN4, NSUN5, NSUN6, NSUN7, NT5C, NT5C2, NT5C3A, NT5DC1,
NT5DC2, NT5DC3, NTAN1, NTF3, NTHL1, NTMT1, NTN3, NTNG2, NTPCR, NTRK1, NUB1, NUBP2, NUCB1, NUCB2, NUDCD1, NUDCD2, NUDCD3, NUDT1, NUDT13, NUDT16, NUDT16-DT, NUDT16L1, NUDT16L2P, NUDT17, NUDT18,
NUDT19, NUDT22, NUDT3, NUDT4, NUDT5, NUDT6, NUDT7, NUDT8, NUDT9, NUF2, NUFIP1, NUMA1, NUMBL, NUP107, NUP133, NUP153, NUP155, NUP160, NUP188, NUP210L, NUP214, NUP42, NUP43, NUP50, NUP54,
NUP58, NUP62, NUP88, NUP93, NUP93-DT, NUTF2, NUTM1, NUTM2A-AS1, NVL, NXF1, NXN, NXNL2, NXPH4, NXT1, NXT2, NYAP1, NYNRIN, OARD1, OAS3, OAT, OAZ1, OAZ2, OBI1, OBSCN-AS1, OBSL1,
OCA2, OCEL1, OCIAD1, ODAD1, ODAD2, ODAD3, ODAD4, ODC1, ODF2, ODF2L, ODR4, OFD1, OGA, OGDH, OGDHL, OGFOD2, OGFOD3, OGFR, OGFR-AS1, OGFRL1, OGG1, OGT, OLA1, OLFM1, OLFM2,
OLFML2A, OLFML2B, OLIG1, OLIG2, OMA1, OPA1, OPA3, OPHN1, OPN3, OPRL1, OPTN, OR4C1P, OR7E14P, ORAI1, ORAI3, ORC1, ORC3, ORC4, ORC5, ORC6, ORMDL2, ORMDL3, OS9, OSBP2, OSBPL10,
OSBPL11, OSBPL1A, OSBPL3, OSBPL5, OSBPL6, OSBPL8, OSBPL9, OSCP1, OSER1, OSER1-DT, OSGEP, OSGEPL1, OSGEPL1-AS1, OSGIN1, OSGIN2, OSM, OSMR, OSR2, OST4, OSTF1, OSTM1, OTOP2, OTUB1, OTUB2, OTUD1,
OTUD4, OTUD5, OTUD6B, OTUD6B-AS1, OTUD7A, OTUD7B, OTULIN, OTULIN-DT, OTULINL, OTX1, OVCA2, OVOL2, OVOS2P, OXCT1, OXER1, OXLD1, OXNAD1, OXR1, OXSM, OXSR1, P2RX1, P2RX4, P2RX6, P2RY2, P2RY6,
P2RY8, P3H4, P4HA1, P4HA2, P4HB, P4HTM, PA2G4, PAAF1, PABIR1, PABIR3, PABPC1, PABPC1L, PABPC3, PABPC4, PACC1, PACRG, PACS2, PACSIN1, PACSIN2, PACSIN3, PADI2, PADI4, PAF1, PAFAH1B1, PAFAH1B2,
PAFAH1B3, PAFAH2, PAICS, PAIP2, PAIP2B, PAK1, PAK1IP1, PAK2, PAK4, PALB2, PALD1, PALLD, PALM, PALM3, PAM, PAM16, PAMR1, PAN2, PAN3, PANK1, PANK1-AS1, PANK2, PANK3, PANK4, PANO1,
PANX1, PAOX, PAPLN, PAPOLG, PAPSS1, PAPSS2, PAQR3, PAQR4, PAQR5, PAQR5-DT, PAQR8, PAQR9, PAQR9-AS1, PARD3B, PARD6A, PARD6B, PARD6G-AS1, PARK7, PARL, PARN, PARP1, PARP11, PARP12, PARP16, PARP2,
PARP4, PARP6, PARP8, PARP9, PARVB, PATJ, PATL1-DT, PATZ1, PAWRP1, PAX6, PAX8-AS1, PAX9, PAXBP1, PAXBP1-AS1, PAXIP1, PAXIP1-DT, PBK, PBRM1, PBX1, PBX1-AS1, PBX2, PBX3, PBX4, PC, PCAT19,
PCAT7, PCBD1, PCBD2, PCBP1, PCBP1-AS1, PCBP2, PCBP3, PCCA, PCCB, PCDH1, PCDH10, PCDH10-DT, PCDH15, PCDH9, PCDHAC1, PCED1A, PCED1B, PCED1B-AS1, PCF11, PCGF1, PCGF2, PCGF3, PCGF3-AS1, PCGF5, PCID2,
PCIF1, PCK1, PCK2, PCLAF, PCLO, PCM1, PCMT1, PCMTD1, PCMTD2, PCNA, PCNP, PCNT, PCNX2, PCNX3, PCNX4, PCNX4-DT, PCOLCE, PCOTH, PCSK1, PCSK1N, PCSK4, PCSK6, PCSK7, PCSK9, PCTP,
PCYOX1, PCYT1A, PDAP1, PDC, PDCD1, PDCD10, PDCD11, PDCD2, PDCD4, PDCD5, PDCD6, PDCD6IP, PDCD7, PDCL3, PDCL3P6, PDE11A, PDE3B, PDE4A, PDE4C, PDE4D, PDE4DIPP6, PDE5A, PDE6D, PDE6G, PDE7A,
PDE8A, PDE8B, PDF, PDGFB, PDGFC, PDGFRB, PDHB, PDHX, PDIA2, PDIA3, PDIA6, PDIK1L, PDK1, PDK2, PDK4, PDLIM1, PDLIM3, PDLIM5, PDLIM7, PDP1, PDP2, PDPK1, PDPK2P, PDPR, PDPR2P,
PDS5A, PDSS1, PDSS2, PDXDC1, PDXDC2P, PDXDC2P-NPIPB14P, PDXK, PDXP, PDXP-DT, PDZD11, PDZD2, PDZD4, PDZD7, PDZD8, PDZK1IP1, PEAK1, PEAK3, PEBP4, PEBP4-AS1, PEDS1, PEDS1-UBE2V1, PEF1, PEG10, PEG13, PELI3,
PELO, PELP1, PELP1-DT, PEMT, PEPD, PER1, PER2, PER3, PERP, PES1, PET100, PEX1, PEX10, PEX11A, PEX11B, PEX11G, PEX13, PEX14, PEX16, PEX19, PEX26, PEX3, PEX39, PEX5, PEX7,
PFAS, PFDN2, PFDN4, PFDN6, PFKFB3, PFKFB3-AS1, PFKFB4, PFKL, PFKM, PFKP, PFN1, PFN2, PFN4, PGAM1, PGAM5, PGAP1, PGAP2, PGAP3, PGBD1, PGBD5, PGD, PGF, PGGHG, PGGT1B, PGK1,
PGLS-DT, PGM1, PGM2, PGM2L1, PGM5, PGM5P2, PGPEP1, PGRMC2, PGS1, PHACTR3, PHACTR4, PHAF1, PHAX, PHB1, PHB2, PHC3, PHETA1, PHF1, PHF10, PHF12, PHF13, PHF14, PHF19, PHF20, PHF21A,
PHF23, PHF24, PHF3, PHF5A, PHF7, PHF8, PHIP, PHKA2, PHKB, PHKG2, PHLDA1, PHLDA2, PHLDA3, PHLDB1, PHLPP1, PHOSPHO1, PHOSPHO2, PHPT1, PHRF1, PHTF1, PHTF2, PHYH, PHYHIP, PHYKPL, PI16,
PI4K2B, PI4KA, PIAS1, PIAS3, PIAS4, PIBF1, PICALM, PICART1, PIDD1, PIERCE1, PIERCE2, PIEZO1, PIEZO2, PIF1, PIGA, PIGB, PIGBOS1, PIGC, PIGF, PIGG, PIGH, PIGK, PIGL, PIGN, PIGO,
PIGO-AS1, PIGP, PIGQ, PIGS, PIGT, PIGU, PIGV, PIGW, PIGX, PIGZ, PIH1D1, PIH1D2, PIK3AP1, PIK3C2A, PIK3C2B, PIK3C3, PIK3CA, PIK3CA-DT, PIK3CB, PIK3CD, PIK3CD-AS2, PIK3IP1, PIK3R1, PIK3R2, PIK3R3,
PIK3R4, PIKFYVE, PILRA, PIM1, PIM2, PIM3, PIMREG, PIN1, PIN1-DT, PIN4, PINK1, PINLYP, PINX1, PIP4K2A, PIP4K2B, PIP4K2C, PIP4P1, PIP4P2, PIP5K1B, PIP5KL1, PIPOX, PISD, PITHD1, PITPNA, PITPNA-AS1,
PITPNB, PITPNC1, PITPNM1, PITRM1, PITX1, PITX3, PIWIL4, PJA1, PJA2, PJVK, PKD1, PKD1P3, PKD1P6, PKD2, PKD2L2, PKDCC, PKIA, PKIB, PKIG, PKLR, PKM, PKMYT1, PKN1, PKN2, PKN3,
PKNOX1, PKP2, PKP3, PLA2G15, PLA2G4B, PLA2G6, PLAA, PLAAT3, PLAAT5, PLAC8, PLAG1, PLAGL2, PLAT, PLAU, PLAUR, PLBD2, PLCB4, PLCD1, PLCD3, PLCG1, PLCH2, PLCXD1, PLD1, PLD2, PLD3,
PLD5, PLD6, PLEC, PLEKHA1, PLEKHA3, PLEKHA4, PLEKHA6, PLEKHA7, PLEKHA8, PLEKHA8P1, PLEKHB1, PLEKHB2, PLEKHF1, PLEKHF2, PLEKHG1, PLEKHG2, PLEKHG3, PLEKHG4, PLEKHG4B, PLEKHG5, PLEKHH2, PLEKHH3, PLEKHJ1, PLEKHM1, PLEKHM3,
PLEKHO2, PLGRKT, PLIN2, PLIN3, PLIN5, PLK1, PLK2, PLK3, PLK4, PLLP, PLOD1, PLOD3, PLP2, PLPBP, PLPP1, PLPP5, PLPP6, PLPPR2, PLRG1, PLS1, PLSCR2, PLSCR3, PLSCR4, PLTP, PLVAP,
PLXDC1, PLXDC2, PLXNA3, PLXNB2, PLXNB3, PLXND1, PM20D2, PMAIP1, PMEL, PMF1, PMF1-BGLAP, PML, PMM1, PMP22, PMPCA, PMPCB, PMS2, PMS2P3, PMS2P4, PNCK, PNKD, PNKP, PNMA1, PNMA2, PNMA8C,
PNMT, PNN, PNP, PNPLA2, PNPLA3, PNPLA4, PNPLA6, PNPLA7, PNPLA8, PNPO, PNPT1, PNRC1, PNRC1-DT, POC1A, POC1B-GALNT4, POC5, PODNL1, POF1B, POFUT1, POFUT2, POFUT3, POFUT4, POGK, POGLUT3, POGZ,
POLA1, POLD1, POLD2, POLD3, POLD4, POLDIP2, POLDIP3, POLE, POLE3, POLE4, POLG, POLG-DT, POLG2, POLH, POLI, POLK, POLL, POLM, POLN, POLQ, POLR1A, POLR1B, POLR1C, POLR1E, POLR1F,
POLR1G, POLR1H, POLR1HASP, POLR2C, POLR2D, POLR2E, POLR2G, POLR2H, POLR2I, POLR2J3-UPK3BL2, POLR2J4, POLR2L, POLR2M, POLR3B, POLR3C, POLR3D, POLR3E, POLR3F, POLR3G, POLR3GL, POLR3H, POLR3K, POLRMT, POLRMTP1, POM121,
POM121C, POMK, POMP, POMT1, POMT2, PON2, POP1, POP4, POP7, POPDC1, POPDC1-AS1, POR, PORCN, PORCN-DT, POT1, POU2F1, POU2F2, POU2F3, POU3F1, POU3F2, POU4F2, POU5F1, POU6F1, PPA2, PPARA,
PPARD, PPARGC1B, PPAT, PPBP, PPCDC, PPCS, PPDPF, PPEF1, PPFIA1, PPFIA3, PPFIA4, PPFIBP1, PPFIBP2, PPHLN1, PPIA, PPIAP30, PPIB, PPIC, PPID, PPIE, PPIEL, PPIF, PPIG, PPIH, PPIL2,
PPIL3, PPIL4, PPIL6, PPIP5K2, PPL, PPM1A, PPM1B, PPM1D, PPM1E, PPM1F, PPM1G, PPM1H, PPM1J, PPM1K, PPM1K-DT, PPM1L, PPM1M, PPM1N, PPME1, PPOX, PPP1CA, PPP1CB, PPP1CC, PPP1R10, PPP1R11,
PPP1R12A, PPP1R12B, PPP1R12C, PPP1R13B, PPP1R13B-DT, PPP1R13L, PPP1R14B, PPP1R14B-AS1, PPP1R14C, PPP1R15A, PPP1R15B, PPP1R16A, PPP1R16B, PPP1R18, PPP1R1A, PPP1R1B, PPP1R2, PPP1R21, PPP1R26, PPP1R35, PPP1R37, PPP1R3B, PPP1R3D, PPP1R3E, PPP1R3F,
PPP1R3G, PPP1R9A, PPP2CA, PPP2CB, PPP2R1A, PPP2R2A, PPP2R2C, PPP2R2D, PPP2R3A, PPP2R3B, PPP2R3C, PPP2R5A, PPP2R5B, PPP2R5C, PPP2R5CP, PPP2R5E, PPP3CA, PPP3CB, PPP3CB-AS1, PPP3CC, PPP3R1, PPP4C, PPP4R1, PPP4R2, PPP4R3A,
PPP4R3B, PPP4R3B-DT, PPP5D1P, PPP6C, PPP6R1, PPP6R2, PPP6R3, PPRC1, PPT1, PPT2, PPT2-EGFL8, PPTC7, PQBP1, PRADC1, PRAF2, PRAME, PRAME-AS, PRANCR, PRAP1, PRC1, PRCC, PRCP, PRDM1, PRDM10-DT, PRDM11,
PRDM15, PRDM16, PRDM16-DT, PRDM4, PRDM8, PRDX1, PRDX2, PRDX3, PRDX4, PRDX5, PRDX6, PRELID2, PRELID3A, PRELID3B, PREP, PREPL, PRICKLE1, PRICKLE3, PRIM1, PRIM2, PRIMA1, PRIMPOL, PRKAA1, PRKAB1, PRKAB1-AS1,
PRKAB2, PRKACA, PRKACB, PRKAG1, PRKAG2, PRKAR1A, PRKAR1B, PRKAR1B-AS1, PRKAR2A, PRKAR2A-AS1, PRKAR2B, PRKCB, PRKCE, PRKCG, PRKCH, PRKCI, PRKCQ, PRKCQ-AS1, PRKCSH, PRKCZ, PRKD1, PRKD2, PRKDC, PRKG1-AS1, PRKN,
PRKRA, PRKX, PRKY, PRLHR, PRMT1, PRMT2, PRMT2IP, PRMT3, PRMT5, PRMT5-DT, PRMT7, PRMT8, PRMT9, PRNP, PROC, PROCA1, PROCR, PRODHLP, PROKR1, PROM2, PRORP, PRORSD1P, PROS1, PROSER1, PROSER3,
PRP4K, PRPF18, PRPF3, PRPF31, PRPF38A, PRPF39, PRPF39-DT, PRPF4, PRPF40A, PRPF40B, PRPF6, PRPF8, PRPH, PRPS2, PRPSAP1, PRPSAP2, PRR11, PRR12, PRR14, PRR14L, PRR15, PRR15L, PRR19, PRR3, PRR5,
PRR5L, PRRC1, PRRC2A, PRRC2B, PRRG2, PRRT1, PRRT2, PRRX2, PRSS16, PRSS23, PRSS27, PRSS35, PRSS51, PRSS57, PRSS8, PRTFDC1, PRUNE1, PRUNE2, PRXL2A, PRXL2B, PRXL2C, PSAPL1, PSCA, PSD, PSD2,
PSD4, PSEN1, PSEN2, PSENEN, PSIP1, PSKH1, PSMA1, PSMA2, PSMA5, PSMA6, PSMA7, PSMB1, PSMB10, PSMB2, PSMB3, PSMB4, PSMB6, PSMB7, PSMB9, PSMC1, PSMC2, PSMC3, PSMC4, PSMC5, PSMC6,
PSMD1, PSMD10, PSMD11, PSMD12, PSMD13, PSMD14, PSMD14-DT, PSMD2, PSMD3, PSMD6, PSMD7, PSMD7-DT, PSMD8, PSMD9, PSME1, PSME2, PSME3, PSME3IP1, PSMF1, PSMG1, PSMG3, PSMG3-AS1, PSMG4, PSORS1C1, PSPC1,
PSPH, PSRC1, PSTK, PSTPIP1, PSTPIP2, PTAR1, PTBP1, PTBP3, PTCD1, PTCD2, PTCD3, PTCH1, PTCH2, PTCHD1, PTDSS1, PTDSS2, PTEN, PTER, PTGDS, PTGER1, PTGER2, PTGER3, PTGER4, PTGES, PTGES3,
PTGES3L, PTGES3L-AARSD1, PTGIR, PTGR2, PTGR3, PTGS1, PTGS2, PTH, PTH1R, PTK2, PTK2B, PTK6, PTK7, PTMA, PTMS, PTOV1, PTOV1-AS1, PTP4A1, PTP4A2, PTPA, PTPMT1, PTPN1, PTPN11, PTPN12, PTPN13,
PTPN14, PTPN18, PTPN2, PTPN21, PTPN22, PTPN23, PTPN23-DT, PTPN4, PTPN7, PTPN9, PTPRA, PTPRB, PTPRE, PTPRF, PTPRG, PTPRG-AS1, PTPRH, PTPRN, PTPRO, PTPRS, PTRH1, PTRH2, PTRHD1, PTS, PTTG1,
PTTG1IP, PTX3, PUF60, PUM1, PUM2, PUM3, PURA, PURB, PURG, PUS1, PUS10, PUS7L, PUSL1, PVR, PWP1, PWWP3A, PXDC1, PXK, PXMP2, PXMP4, PXN, PXT1, PXYLP1, PYCR2, PYCR3,
PYGL, PYGO1, PYGO2, PYM1, PYROXD1, PYROXD2, PYURF, PYY, QDPR, QKI, QNG1, QPCTL, QPRT, QRFPR, QSER1, QSOX1, QSOX2, QTGAL, QTMAN, QTMAN-AS1, QTRT2, R3HCC1, R3HCC1L, R3HDM2, R3HDM2-DT,
RAB10, RAB11A, RAB11B, RAB11B-AS1, RAB11FIP1, RAB11FIP2, RAB11FIP3, RAB11FIP4, RAB11FIP5, RAB12, RAB14, RAB18, RAB1A, RAB1B, RAB20, RAB21, RAB22A, RAB23, RAB26, RAB27A, RAB27B, RAB28, RAB29, RAB2A, RAB2B,
RAB30, RAB30-DT, RAB31, RAB32, RAB33A, RAB33B-AS1, RAB34, RAB35, RAB35-AS1, RAB37, RAB39A, RAB39B, RAB3A, RAB3B, RAB3D, RAB3GAP2, RAB3IL1, RAB3IP, RAB3IP-DT, RAB40B, RAB40C, RAB43, RAB4B, RAB5A, RAB5B,
RAB5C, RAB5IF, RAB6A, RAB6B, RAB7A, RAB8A, RAB8B, RAB9A, RABAC1, RABEP1, RABEP2, RABEPK, RABGAP1, RABGAP1L, RABGAP1L-DT, RABGEF1, RABGGTA, RABGGTB, RABL2A, RABL2B, RABL3, RABL6, RAC1, RAC2, RAC3,
RACGAP1, RACK1, RAD1, RAD17, RAD18, RAD21, RAD21L1, RAD23A, RAD23B, RAD51, RAD51-AS1, RAD51AP1, RAD51C, RAD51D, RAD52, RAD54B, RAD54L, RAD9A, RAD9B, RAET1E, RAET1K, RAET1L, RAF1, RAG1, RAG2,
RAI1, RAI14, RALA, RALB, RALBP1, RALGAPA1, RALGAPA2, RALGAPB, RALGDS, RALGPS1, RALY, RAN, RANBP1, RANBP10, RANBP2, RANBP3, RANBP3-DT, RANBP6, RANGAP1, RANGRF, RAP1GAP, RAP1GAP2, RAP1GDS1, RAP2A, RAP2B,
RAP2C, RAP2C-AS1, RAP2CP1, RAPGEF1, RAPGEF3, RAPGEF5, RAPGEF6, RAPGEFL1, RAPH1, RARA, RARG, RARS1, RARS2, RASA1, RASA3, RASA4, RASAL1, RASAL2, RASAL2-AS1, RASAL3, RASD1, RASGEF1A, RASGEF1B, RASGEF1C, RASGRP2,
RASGRP4, RASIP1, RASL10A, RASL11A, RASL11B, RASSF1, RASSF1-AS1, RASSF10, RASSF2, RASSF3, RASSF3-AS1, RASSF4, RASSF6, RASSF7, RASSF8, RASSF8-AS1, RAVER2, RAX, RB1, RB1-DT, RBAK, RBAK-RBAKDN, RBAKDN, RBBP4, RBBP5,
RBBP6, RBBP7, RBBP8, RBBP8NL, RBCK1, RBFA, RBFOX2, RBFOX3, RBKS, RBL2, RBM10, RBM12, RBM12B, RBM12B-DT, RBM14, RBM14-RBM4, RBM15, RBM15B, RBM19, RBM20, RBM22, RBM25, RBM26, RBM28, RBM3,
RBM33, RBM33-DT, RBM34, RBM38, RBM42, RBM45, RBM47, RBM48, RBM5, RBM6, RBM7, RBM8A, RBMS1, RBMX, RBMXL1, RBP1, RBP5, RBPJ, RBPMS, RBPMS-AS1, RBSN, RBX1, RC3H1, RC3H1-DT, RC3H2,
RCAN1, RCAN3, RCBTB2, RCC1, RCC2, RCCD1, RCE1, RCHY1, RCL1, RCN1, RCN2, RCOR1, RCOR2, RCOR3, RCSD1, RDH10, RDH10-AS1, RDH11, RDH13, RDH14, RDM1, RDM1P5, RDX, REC8, RECQL,
RECQL4, RECQL5, REEP2, REEP3, REEP4, REEP5, REEP6, REL, REL-DT, RELB, RELCH, RELL1, RELL2, RELN, RELT, RENBP, REPIN1, REPS2, RER1, RERE, RESF1, REST, RET, RETREG1, RETREG2,
RETREG3, RETSAT, REV1, REV3L, REX1BD, REXO2, REXO4, REXO5, RFC1, RFC2, RFC4, RFESD, RFFL, RFK, RFNG, RFPL2, RFT1, RFTN1, RFX1, RFX2, RFX3, RFX6, RFXANK, RFXAP, RGCC,
RGL2, RGL4, RGMA, RGMB, RGMB-AS1, RGS10, RGS12, RGS14, RGS16, RGS18, RGS19, RGS20, RGS3, RGS5, RGS6, RGS7, RGS9, RGS9BP, RHAG, RHBDD1, RHBDD2, RHBDD3, RHBDF1, RHBDF2, RHCE,
RHEB, RHEBL1, RHEX, RHNO1, RHOBTB1, RHOBTB2-AS1, RHOBTB3, RHOC, RHOD, RHOF, RHOQ, RHOT1, RHOT2, RHOV, RHOXF1P1, RHPN1, RHPN1-AS1, RHPN2, RIBC1, RIC1, RIC8A, RIC8B, RICTOR, RIDA, RIF1,
RIGI, RIIAD1, RILP, RILPL2, RIMKLA, RIMKLB, RIMOC1, RIMS3, RIMS4, RIN3, RING1, RINL, RINT1, RIOK1, RIOK2, RIOK3, RIOX1, RIOX2, RIPK1, RIPK4, RIPOR1, RIPOR3, RIT1, RITA1, RLF,
RLIG1, RLIM, RLN1, RMC1, RMDN1, RMDN2, RMDN3, RMI1, RMI2, RMND1, RMND5A, RMND5B, RMP24, RMP64, RMRP, RN7SK, RN7SKP114, RN7SKP148, RN7SKP175, RN7SKP192, RN7SKP259, RN7SKP37, RN7SL174P, RN7SL2, RN7SL371P,
RN7SL391P, RN7SL471P, RN7SL484P, RN7SL519P, RN7SL521P, RN7SL672P, RN7SL688P, RN7SL774P, RNA5S17, RNA5SP146, RNA5SP18, RNA5SP21, RNA5SP242, RNA5SP243, RNA5SP268, RNA5SP283, RNA5SP296, RNA5SP324, RNA5SP357, RNA5SP387, RNA5SP441, RNA5SP493, RNA5SP72, RNA5SP82, RNASE1,
RNASE4, RNASE7, RNASE8, RNASEH1, RNASEH1-DT, RNASEH2A, RNASEH2B, RNASEH2C, RNASEK-C17orf49, RNASEL, RNASET2, RND1, RND2, RNF10, RNF103, RNF103-CHMP3, RNF11, RNF112, RNF113A, RNF114, RNF121, RNF122, RNF123, RNF125, RNF126,
RNF13, RNF130, RNF138, RNF139, RNF139-DT, RNF14, RNF141, RNF145, RNF149, RNF152, RNF157, RNF157-AS1, RNF166, RNF167, RNF168, RNF170, RNF182, RNF185, RNF187, RNF19A, RNF19B, RNF2, RNF207, RNF212, RNF213,
RNF213-AS1, RNF214, RNF216, RNF217, RNF220, RNF223, RNF225, RNF227, RNF24, RNF31, RNF32, RNF32-DT, RNF34, RNF38, RNF4, RNF40, RNF41, RNF43, RNF44, RNF6, RNF7, RNF8, RNFT2, RNGTT, RNH1,
RNMT, RNPEP, RNPEPL1, RNPS1, RNU1-123P, RNU1-125P, RNU1-22P, RNU1-5P, RNU12, RNU2-17P, RNU2-2, RNU4-1, RNU4-2, RNU4-41P, RNU4ATAC, RNU5A-1, RNU5D-1, RNU5F-1, RNU5F-8P, RNU6-1091P, RNU6-1187P, RNU6-1213P, RNU6-1219P, RNU6-1262P, RNU6-1309P,
RNU6-169P, RNU6-218P, RNU6-416P, RNU6-430P, RNU6-431P, RNU6-45P, RNU6-547P, RNU6-554P, RNU6-563P, RNU6-7, RNU6-717P, RNU6-819P, RNU6-87P, RNU6-9, RNU6-920P, RNU6-92P, RNU6-951P, RNU6ATAC, RNU6ATAC39P, RNU7-1, RNU7-103P, RNU7-27P, RNU7-60P, RNVU1-1, RNVU1-19,
RNVU1-2, RNVU1-21, RNVU1-22, RNVU1-23, RNVU1-26, RNVU1-27, RNVU1-2A, RNVU1-3, RNVU1-4, RNVU1-6, RNY3P11, RO60, ROBO1, ROBO3, ROCK1, ROCK2, ROGDI, ROM1, ROMO1, ROPN1, ROPN1L, ROR2, RORA, RORA-AS1, ROSSALIND,
RP2, RP9, RPA1, RPA2, RPA3, RPAIN, RPAP2, RPAP3, RPE, RPF2, RPGR, RPGRIP1L, RPH3AL, RPIA, RPL10, RPL10A, RPL10P15, RPL11, RPL12, RPL13P5, RPL15, RPL17P41, RPL18, RPL18A, RPL19,
RPL21P119, RPL22, RPL22L1, RPL23, RPL23AP11, RPL23AP7, RPL23AP79, RPL23AP8, RPL23AP82, RPL26, RPL26L1, RPL26P8, RPL27, RPL27A, RPL28, RPL29, RPL3, RPL31, RPL31P38, RPL32, RPL32P3, RPL34, RPL34-DT, RPL35, RPL36,
RPL36A, RPL36A-HNRNPH2, RPL36AL, RPL37, RPL37A, RPL37A-DT, RPL37AP9, RPL38, RPL39, RPL39L, RPL3L, RPL4, RPL41, RPL5, RPL5P11, RPL6, RPL7, RPL7A, RPL7L1, RPL7P25, RPL7P29, RPL8, RPL9, RPLP1, RPLP2,
RPLP2P4, RPN1, RPN2, RPP14, RPP21, RPP25, RPP25L, RPP30, RPP38, RPP40, RPRD1A, RPRD1B, RPRML, RPS10, RPS10-NUDT3, RPS11, RPS12, RPS13, RPS14, RPS14P6, RPS15, RPS15A, RPS15AP29, RPS15P5, RPS16,
RPS17, RPS17P12, RPS18, RPS18P1, RPS19, RPS19BP1, RPS2, RPS20, RPS20P28, RPS21, RPS23, RPS24, RPS25, RPS26, RPS27, RPS27A, RPS27L, RPS27P30, RPS28, RPS29, RPS2P1, RPS2P36, RPS3A, RPS3AP18, RPS4X,
RPS4Y1, RPS5, RPS6, RPS6KA1, RPS6KA2, RPS6KA3, RPS6KA4, RPS6KA5, RPS6KB2, RPS6KC1, RPS6KL1, RPS7, RPS7P1, RPS8, RPSAP31, RPTOR, RPUSD1, RPUSD2, RPUSD4, RRAD, RRAGA, RRAGB, RRAGC, RRAGC-DT, RRAGD,
RRAS, RRAS2, RREB1, RRM1, RRM2B, RRN3, RRN3P1, RRP1, RRP12, RRP15, RRP1B, RRP7A, RRP8, RRS1, RRS1-DT, RSAD1, RSAD2, RSBN1, RSBN1L, RSF1, RSL1D1, RSL24D1, RSPH1, RSPH1-DT, RSPH3,
RSPH9, RSPO1, RSPRY1, RSRC2, RSRP1, RSU1, RTBDN, RTBDN-AS1, RTEL1, RTEL1-TNFRSF6B, RTF1, RTF2, RTKN, RTKN2, RTL10, RTL6, RTL8A, RTN2, RTN3, RTN4, RTN4R, RTRAF, RTTN, RUBCN, RUBCNL,
RUFY1, RUFY2, RUFY3, RUNDC1, RUNDC3A, RUNDC3B, RUNX1T1, RUNX3, RUSC1, RUSC1-AS1, RUSF1, RUSF1-DT, RUVBL1, RUVBL2, RWDD1, RWDD3, RWDD3-DT, RWDD4, RXFP4, RXRA, RXRB, RXYLT1, RYR1, S100A1, S100A10,
S100A11, S100A13, S100A14, S100A16, S100A2, S100A4, S100A5, S100B, S100P, S100PBP, S100Z, S1PR1, S1PR4, S1PR5, SAAL1, SAC3D1, SACK1A, SACK1E, SACK1F, SACK1G, SACM1L, SACS, SAE1, SAFB, SAFB2,
SALL1, SAMD10, SAMD11, SAMD13, SAMD14, SAMD3, SAMD4A, SAMD4B, SAMD5, SAMD9L, SAMHD1, SAMM50, SANBR, SAP130, SAP18, SAP30, SAP30-DT, SAP30BP, SAP30BP-AS1, SAPCD2, SAR1A, SAR1B, SARAF, SARDH, SARM1,
SARNP, SARS1, SASH3, SASS6, SAT1, SAT1-DT, SAT2, SATB1, SATB2, SAV1, SAXO1, SAXO2, SAXO3, SAXO4, SAXO5, SAXO6, SAYSD1, SBDS, SBDSP1, SBF1, SBF2, SBF2-AS1, SBK1, SBK2, SBNO1,
SBNO1-AS1, SBNO2, SC5D, SCAANT1, SCAF1, SCAF11, SCAF8, SCAMP1, SCAMP1-AS1, SCAMP2, SCAMP3, SCAMP4, SCAMP5, SCAND1, SCAP, SCAPER, SCARA3, SCARB2, SCARF2, SCARNA13, SCARNA16, SCARNA17, SCARNA2, SCD, SCFD1,
SCFD2, SCG3, SCGB1C2, SCGB1D2, SCLT1, SCMH1, SCMH1-DT, SCML2, SCN1B, SCN2A, SCN3B, SCN4A, SCN4B, SCN7A, SCN9A, SCNN1A, SCNN1B, SCNN1G, SCO1, SCO2, SCOC, SCPEP1, SCRIB, SCRN3, SCUBE1-AS1,
SCUBE2, SCUBE3, SCYL3, SDAD1, SDC1, SDC4, SDCBP, SDCBP2, SDCCAG8, SDE2, SDF2, SDF2L1, SDF4, SDHAF1, SDHAF2, SDHAF3, SDHAP2, SDHAP3, SDHAP4, SDHB, SDHC, SDHD, SDK1, SDR16C5, SDR39U1,
SDSL, SEC11A, SEC11C, SEC13, SEC14L1, SEC14L2, SEC14L4, SEC16A, SEC1P, SEC22A, SEC22B, SEC22C, SEC23A, SEC23A-AS1, SEC23B, SEC23IP, SEC24A, SEC24B, SEC24B-AS1, SEC24C, SEC24D, SEC31A, SEC61A1, SEC61A2, SEC61B,
SEC61G, SEC61G-DT, SEC62, SEC63, SECISBP2, SECISBP2L, SECTM1, SEH1L, SEL1L, SEL1L2, SEL1L3, SELENBP1, SELENOH, SELENOI, SELENOK, SELENOM, SELENOO, SELENOOLP, SELENOP, SELENOS, SELENOW, SELPLG, SEMA3B, SEMA3C, SEMA3F,
SEMA3G, SEMA4B, SEMA4C, SEMA6A, SEMA6C, SEMA6D, SEMA7A, SENP1, SENP3, SENP5, SENP6, SENP8, SEPHS1, SEPSECS, SEPTIN1, SEPTIN10, SEPTIN11, SEPTIN12, SEPTIN2, SEPTIN4, SEPTIN5, SEPTIN6, SEPTIN7, SEPTIN7-DT, SEPTIN7P13

Factor: KLF1 (KLF transcription factor 1)
